Gene list: neuroepithelial cell differentiation
Species: Homo sapiens
Database: Harmonizome dataset GO Biological Process Annotations 2025
Description: The process in which epiblast cells acquire specialized features of neuroepithelial cells. (Gene Ontology, GO_0060563)
Link: http://amigo.geneontology.org/amigo/term/GO:0060563
Set type: biological process
Association: gene-biological process associations from curated gene annotations
Measurement: association by literature curation

Genes (10):
- TUBB (tubulin beta class I)
- FGF8 (fibroblast growth factor 8)
- WNT11 (Wnt family member 11)
- MAP1B (microtubule associated protein 1B)
- DSPP (dentin sialophosphoprotein)
- SOX11 (SRY-box transcription factor 11)
- TGFB1 (transforming growth factor beta 1)
- SOX4 (SRY-box transcription factor 4)
- SMAD2 (SMAD family member 2)
- BCCIP (BRCA2 and CDKN1A interacting protein)
